Organism: Homo sapiens
Source: Enrichr library PFOCR Pathways 2023
Set type: genes read from a pathway figure of a published paper
Resource: https://pfocr.wikipathways.org/

Genes (9):
- OTULIN (OTU deubiquitinase with linear linkage specificity)
- TRAF5 (TNF receptor associated factor 5)
- RIPK1 (receptor interacting serine/threonine kinase 1)
- TNF (tumor necrosis factor)
- FADD (Fas associated via death domain)
- SHARPIN (SHANK associated RH domain interactor)
- TRAF2 (TNF receptor associated factor 2)
- CYLD (CYLD lysine 63 deubiquitinase)
- TRADD (TNFRSF1A associated via death domain)

Gene set: PMC4506786 F4
Study: PMC4506786
